# retinitis pigmentosa 80

Organism: Xenopus tropicalis
Source: Alliance of Genome Resources disease annotations
Evidence codes: IEA electronic annotation

A retinitis pigmentosa that has material basis in homozygous or compound heterozygous mutation in the IFT140 gene on chromosome 16p13.

Associated genes (1):
- ift140 (intraflagellar transport 140): implicated via orthology, IEA based on IFT140 (Hsa)

Identifier: DOID:0061111
Synonyms: RETINAL CILIOPATHY DUE TO MUTATION IN THE RETINITIS PIGMENTOSA-1 GENE; RP80
Parent terms: is a autosomal recessive disease; is a retinitis pigmentosa
